hereditary spastic paraplegia 91
Xenopus laevis, Alliance of Genome Resources disease annotations

A hereditary spastic paraplegia that has material basis in heterozygous mutation in the SPTAN1 gene on chromosome 9q34.

Identifier: DOID:0070643
Synonyms: autosomal dominant spastic paraplegia 91; autosomal dominant spastic paraplegia 91 with or without cerebellar ataxia; SPG91
Parent terms: is a autosomal dominant disease; is a hereditary spastic paraplegia
Evidence codes: IEA electronic annotation

Associated genes (2):
- sptan1.L (spectrin, alpha, non-erythrocytic 1 L homeolog): implicated via orthology, IEA based on SPTAN1 (Hsa)
- sptan1.S (spectrin, alpha, non-erythrocytic 1 S homeolog): implicated via orthology, IEA based on SPTAN1 (Hsa)
